Organism: Homo sapiens
Source: Enrichr library Epigenomics Roadmap HM ChIP-seq
Set type: genes marked by a histone modification in a cell type, from ChIP-seq
Resource: http://www.roadmapepigenomics.org/

Genes (982):
CDH11 TBL1Y EPX OR9K2 PF4V1 CHST6 KCNJ3 LGI1 WSCD2 NFATC2 TACR3 SEMA3F SALL1 SERPINE2 MRGPRX3 BRSK1 UNC5D PIP GRM1 SEZ6L2 KRTAP2-3 CYP4F22 GABRE TDRD9 COLEC12
TM4SF19 MYO7B HES7 PGR KRT86 RLN3 FAM107A DRP2 SYT4 PCDHAC1 PLLP KCNB1 AQP4 NHLH1 SLC5A11 ANPEP PRKCB GRIN2A BSPH1 MIR34C GLIPR2 KRTAP10-2 CLK3 ANKRD33B DOC2GP
NLGN4Y ANO5 RBM46 TSPAN11 ST8SIA4 IGFBPL1 COL25A1 CDHR5 CARD11 SPEM1 HAGHL PIRT OR4D5 B3GAT2 FGFR3 RNASE2 CD244 NOL4 UCHL1 HEPH NKX2-3 NPFFR2 ADAMTS12 DOK6 AP1M2
ANKS1B CPT1C SOX30 KRTAP9-7 PHYHIPL PRPS1 ILDR1 MIAT GABRA3 PRRX1 RAPGEF5 MEIS1 SMPDL3B RSPO3 MCAM ELMO1 HIF3A RASL10A F2R MIR500A ASB4 CRYGA CGREF1 MAGEB2 EFNA1
KLHDC7B CGA CR2 LUZP2 RASSF6 FUT2BP GCM2 NXT2 RASEF CADM4 CHST5 GLRB RELN HEYL TNFRSF8 PTPRZ1 BMP8A CNTN1 KCNIP1 PNMA3 PCDHA9 IRX3 LCN10 ADAM30 KCNMB1
FHL2 CLSTN3 TAS1R3 ACVR1C RXRG TPM1 FOXA1 ANKRD34B NSUN7 KRTAP9-9 SCGB1C1 LCE1B OR1D5 GSG1L OR7G3 CACNG5 BCL2L14 GPR179 SYNDIG1L CAP2 SERPINA6 CHST9 GRIN2B FOXB2 FAM162B
CHN1 MYO3A VPREB1 CHRNA2 MALL SMYD1 FCGR2A CTRB1 PFKP TMEM196 CD177 OR2AT4 COMP SLC27A6 RBMXL2 COL5A3 SPRR1B CYP2A13 SLC26A8 MGAT3 GABRG2 AKR7A3 MBP CD300LF KCNQ4
CTNNA2 FAM131C WNT2 MAPK13 OR7D4 TM6SF1 CATSPER4 RAB39A VIPR1 NTSR2 SDC1 NKX6-3 PLA2G12B CLCNKA KCTD8 NAV1 DMRTB1 ENHO HNF4A NKAIN2 OTOP1 CTPS2 RASGRP4 MSC DGAT2L6
TMEFF1 OR1N2 FBLIM1 MTMR7 MIR199B UST KRTAP10-3 DACH1 GABRQ PIK3CD KRTAP2-2 IGBP1 FIGN FAT2 SPDYE4 SLC24A4 PTGER3 SLC4A4 CHIC1 RORB LDHAL6A ITGA4 FOXQ1 DDX25 SLC22A8
RHOH KCNIP4 GPR149 HAMP VWA1 SCTR MME NANOGP8 SLC26A5 KISS1 PENK A4GALT NRIP2 SLC7A8 FAM47E-STBD1 DNAH11 GPR55 NTNG1 SGCZ VIL1 STYK1 MAGEC2 CAPN13 CLCNKB NPW
CCDC74B RGS22 CCDC78 SLC7A14 FXYD6 GDF10 CYP1B1 DGKZ LRRC55 CD160 IRS1 SULF2 COL24A1 SNX31 STAC FHL1 ADAMTS2 KRTAP5-4 SEC14L2 MMP24 TMEM145 CPNE4 SPOCK2 PLEKHG3 KRTAP9-4
KRTAP5-10 CALB1 KRTAP10-11 PTPRE CWH43 TAF1L ART1 CPNE9 MRGPRX2 PMP22 ANKS4B TRPV6 PID1 FOXG1 VCAN GRM5 AIFM3 BCL2L10 SCGB1C2 PLK5 PON1 ANKLE1 DBX2 TWIST1 FAM170B
PCDHB13 ST8SIA1 DOCK10 MYOCD SLC17A3 PHEX CPZ TMC4 PDGFRL DYSF CASP14 F11 OR7C2 MDGA2 OR2Y1 POPDC3 PIK3R6 ALPG GABRB1 LRRC18 AEBP1 ACP5 ZFHX4 IGBP1C TNR
ALPI MIR500B TLL1 IL10 CHST4 CELSR1 MYADML2 PSORS1C2 NETO2 LINGO3 XYLT1 ENPEP OR1D4 SIGLEC10 TSLP PTCHD1 TRHDE RUNDC3A CCDC74A SORCS3 SNX16 SYNPR CAMK2B GJB2 TFAP2E
SLC16A12 PCDHGA5 PERP LIN7A ADAMTS19 NFE2 SORCS2 LCE1E COCH CYP2A6 SOX5 PLCB4 CCR9 CBLC KRTAP5-2 AXL PTPRJ SLC16A10 SLC46A2 ARMCX1 NCAN DMRTC2 ALX1 KCND1 GPR61
DSCAM SHISA2 AMH SAMD5 NLGN4X ADRA1A AGTR1 FCGBP TCL1B GIP MIP PDE3A PLEKHA6 TMEM171 ZBTB7C MIR205 CNTN5 SGK1 ATP1B4 RIMKLA SPATA3 MYRIP TAT PRR16 KCNA5
FETUB FAM120C SNX22 TFCP2L1 GLDN MIR450A2 CD34 RIPPLY2 L1TD1 LYPD3 INPP4B PLD5 NMNAT2 GABRA2 KDR KCNIP3 NTRK2 GREB1 LY9 GPR88 INSM1 PCLO COXFA4L2 PLA2G7 IKBKG
BCOR CTRB2 BTG4 MAGED2 CDHR1 KCNN2 PRKAA2 MIR450A1 KRTAP10-1 CHST8 ADORA2B ITGA8 CDH15 KCND2 ZNF853 CTAGE6 GPR50 NODAL ATP10A GABRA1 FGF5 FXYD5 PIK3AP1 KRTAP2-4 CYP2A7
MCC CLDN3 NACAD TEKT2 MIR421 CLEC3A UBE2A MEOX1 GRID2 PKD1L2 RNASE3 SNAP25 AKR7L CIITA TRIM58 RARRES2 KCNH4 NOVA1 CTAGE4 NMBR PON3 TLL2 SIGLEC11 KCNG3 PNMT
ZNF365 PRDM13 GUCA2B NCALD SYNE1 DUSP26 DLX6 SCN10A IRF8 LDHAL6B KRTAP10-5 KCNJ5 IL5RA MT1X PRRG1 RBMX PLEKHG1 OLFM3 MYO1F MKRN3 KLHL1 SLC6A15 C1QTNF2 BOLL MIA2
SAXO4 TPPP3 WFIKKN2 WNT9A ADRA2B CDH13 CTNNA3 SLC35D3 DOCK11 EXOC3L2 KIF5C MIR504 KLK7 TC2N FGF10 TCEAL3 PALM3 SPHKAP IL24 ALDH8A1 TCEAL5 HS6ST3 SLIT2 ENO4 REM1
ANKRD55 UGT3A1 WFDC9 ETV4 DNAJC5G RNF39 PRKG1 NMU LGR5 CDH18 HOOK1 FKBP10 BARX1 GALR1 NDST3 VSIG1 IGLL1 KRTAP5-7 CLDN11 PTGER2 PLAU PTGES LRP1B MIR196A1 KCNJ8
HS3ST3B1 RHBDL1 JAM2 FSTL5 PCDH20 CRYGB TGM4 SP5 CX3CL1 DPYSL3 GRIA1 HAS2 GRIK1 SPIN4 DAAM2 WNT7A ALDH1L1 FRAS1 MT2A TBC1D8B CLGN SSTR4 GUCY1B2 SEMA6D BRS3
RHBG CNTN4 PTCHD3 EPHA3 DACT1 MTNR1B FAM184B KCTD14 SOWAHB ZNF804A PACSIN3 LCE1C FGF2 ISLR2 LILRA5 NCKAP5 PABPC3 ACTG2 LINC00261 SLC22A17 FAM47E FRMD4B INA KRTAP10-4 GABRG1
RNF212 AMPD3 AKR7A2 GPR37L1 OCA2 MIR450B HS3ST3A1 MAGEB1 TAF1 SLC36A2 LY6E ENTPD3 UCMA DMRTA1 HCRTR1 TTPA PF4 DCC ALPP TF PCDH10 PABPC1 FOXA3 C1QL3 SHANK3
CRISPLD1 DHDH SRL EPHA5 RORC TMEM176B MIR142 COL14A1 MIR146B IL36B TRPM1 CNFN LMX1A ADAMTS20 MIR190B EPHB4 DGKI ATP6V1B1 EVC SCML4 CALML5 ESRRG PODN MACF1 PCOLCE
SYT1 OR1D2 MAB21L2 EVC2 GUCA2A RGS6 MAL2 TNNI3 MMP9 RGS7 MAGEB18 SLC5A8 PDZD4 PRKCH VWC2 CASZ1 OR7C1 GABRG3 CLDN18 MPP1 RPP25 TACR1 P2RX2 AQP5 LDB2
TMEM215 KANK1 NPBWR1 UGT3A2 NANOGP1 ACOT12 NANOG ABCG5 STX1B FEZF1 MIR128-2 RHOBTB1 EMID1 UHRF1 CCDC22 TMEM176A RNF150 SACK1C MMP28 RGS4 KRTAP10-6 SLCO2A1 CHRNA1 DNAH12 IL17RB
ELOVL4 DPP4 CTXN2 MAST4 GRM7 SLFN14 SPINK2 SACS MIR153-2 PCDHB8 IGLL5 KIF7 SLITRK5 RBP4 KRT83 BASP1 KCNMA1 NPNT CACNA2D2 HTR3B SACK1B MDFI NLRP12 SV2A E2F8
IKZF1 SPRED3 NALCN KCNA1 SIX4 PRTG TMEM125 RD3 ATP1B2 SERTM1 SYT13 MIR105-2 FAM199X IQCJ FUT2 GALNT13 RAB27B PRPS2 COL12A1 ISM2 CRYGN MRGPRF SDR42E1 ADAMTS14 CTAGE15
TMEM204 PHKA1 CTNND2 KRTAP10-10 DNAJC6 CHMP4C CASKIN1 SLC4A11 HTR1B ACADL MSANTD3-TMEFF1 HPSE WIPF3 CYP2J2 RAB6B S1PR3 FNDC1 CLEC4C MIR374C XKRX PRSS57 KCNH8 NPM2 ACSBG1 SIGLEC16
PPM1N STK32A ZEB2 SFRP2 TNFRSF13C PTGER1 MOGAT1 GALNT3 TCHHL1 TNC TRPC3 FHL3 GPRC5A NEBL OR5AU1 CHL1 KCNB2 IQCJ-SCHIP1 KRTAP10-9 TUBB4A OFD1 SLC16A9 TMCC2 NDNF IKZF3
LRRC61 CCNB3 HRG CORT PCDHA10 SYPL2 LYPD4 SLCO5A1 SRD5A2 CD70 TNIK TAAR8 APOD CTAGE1 TUBA8 SP9 ST6GALNAC5 CBLN4 IQSEC2 MIXL1 GRIN2D PROK1 ALPL HOPX LCK
COL9A2 FGFBP1 CRHBP NFE2L3 NR0B1 ZYG11A MXRA8 CLDN5 PTGDR NPTX2 ROR1 TAAR2 ARAF PCP4L1 SLC34A3 FGF12 SHISA8 ITM2C CHGB KCNH7 ECE1 THSD4 CALCR CA4 GABRR3
KCNK13 PLCXD3 MIR34B HAPLN4 FXYD6P3 MIR105-1 PCDHA7 HAPLN1 KRTAP3-3 KRTAP9-3 L3MBTL1 VWA2 DAPP1 LSR TRIM14 SLC10A1 GPR150 CTAGE8 SH3RF2 ACSS3 UGT8 ITGB8 CRHR2 FAT1 KCNE4
GJB4 NRCAM PIEZO2 CD209 FLNC CDA CLVS1 TTC34 ATRNL1 EDNRA IL17C ARMCX3 GAS7 SCIN CLIP4 GRIK5 TNFRSF1B SUSD5 TBL1X LCN9 IL17F SOX21 STMN3 KRT78 KRTAP9-8
MICAL3 SPTSSB MAPK12 CLCN5 CRTAC1 CSPG4 CDH17 PRKAG3 MAGEB4 ITGA11 GPR39 LRRC25 ADAM19 TAS2R60 OR6K6 BMP8B PCGF2 DKK1 NOBOX KRTAP9-2 NPY MIR125B1 CRYAB FSTL3 HS3ST1
KCNK9 BMP3 TAC1 RTBDN PEX5L SMCP MIR374B PDLIM3 RFX8 EFCAB10 CDH7 CRTAM SH3BP1 GABRA5 ARHGEF6 APOE GPRIN3 TESC FLNA VEPH1 CDCA7 CHST3 SNCA PAPLN TMC6
KRTAP9-6 ITM2A SFRP5 KRTAP2-1 ANO7 CHDH TM4SF5 FBLN5 TRAPPC2 NECAB2 TRIM9 SBSN KRTAP10-12 CCR2 KRTAP10-8 ARTN GLB1L3 GATA1 SCG3 NLRC3 C1R IGFBP1 PHGR1 PTPRF MAP1B
SIX1 PCDH17 CTAGE9 ADAMTS16 FSCN2 ONECUT2 ANO3

Set: H3K27me3 Adipose Nuclei
